Organism: Escherichia coli K-12
Source: Gene Ontology annotations
Aspect: molecular function
Evidence codes: EXP inferred from experiment; IBA biological aspect of ancestor; IDA direct assay; IEA electronic annotation; IMP mutant phenotype

Genes annotated directly (1):
- aroB: enables, EXP PMID:2514789; IDA PMID:353051; IDA PMID:6386050; IMP PMID:6386050; 2 more

GO term: 3-dehydroquinate synthase activity
Catalysis of the reaction: 7-phospho-2-dehydro-3-deoxy-D-arabino-heptonate = 3-dehydroquinate + phosphate.
Identifier: GO:0003856
Parent terms: is a carbon-oxygen lyase activity, acting on phosphates
